# nuclear export (GO:0051168)

Organism: Caenorhabditis elegans
Source: WormEnrichr library GO Biological Process AutoRIF
Set type: genes linked to the term through PubMed papers that mention both

Genes (102):
- age-1 (Phosphatidylinositol 3-kinase age-1)
- air-2 (Aurora/IPL1-related protein kinase 2)
- anc-1 (Calponin-homology (CH) domain-containing protein;KASH domain-containing protein;Nuclear anchorage protein 1)
- asm-3 (Putative sphingomyelin phosphodiesterase asm-3;Sphingomyelin phosphodiesterase)
- atfs-1 (Stress activated transcription factor atfs-1)
- bris-1 (SEC7 domain-containing protein)
- C30H6.8 (protein-disulfide reductase)
- cah-1 (Alpha-carbonic anhydrase domain-containing protein;Putative carbonic anhydrase-like protein 1)
- cah-6 (Carbonic anhydrase)
- cdc-6 (Cell division control protein)
- cdt-1 (CDT1 Geminin-binding domain-containing protein)
- chn-1 (E3 ubiquitin-protein ligase CHIP)
- cki-1 (Cyclin-dependent kinase inhibitor 1)
- cmk-1 (Calcium/calmodulin-dependent protein kinase type 1)
- ctl-1 (Catalase-2)
- cul-4 (Cullin-4)
- daf-11 (Receptor-type guanylate cyclase daf-11;guanylate cyclase)
- daf-16 (Forkhead box protein O)
- daf-18 (Phosphatidylinositol 3,4,5-trisphosphate 3-phosphatase and dual-specificity protein phosphatase daf-18)
- daf-2 (Insulin-like receptor subunit beta;Protein kinase domain-containing protein;receptor protein-tyrosine kinase)
- dao-4 (Protein dao-4)
- dod-19 (Downstream Of DAF-16 (regulated by DAF-16);GH131_N domain-containing protein;IgGFc_binding domain-containing protein)
- dod-3 (Downstream Of DAF-16 (regulated by DAF-16))
- drh-3 (Helicase ATP-binding domain-containing protein)
- eak-7 (MTOR-associated protein MEAK7)
- egl-4 (cGMP-dependent protein kinase;cGMP-dependent protein kinase egl-4)
- ego-1 (RNA-directed RNA polymerase)
- F48E8.3 (fumarate reductase (NADH))
- fkb-4 (peptidylprolyl isomerase)
- fsn-1 (F-box/SPRY domain-containing protein 1)
- ftt-2 (14-3-3 domain-containing protein;14-3-3-like protein 2)
- fum-1 (putative fumarate hydratase, mitochondrial)
- glo-4 (X-linked retinitis pigmentosa GTPase regulator homolog)
- gsk-3 (Glycogen synthase kinase-3)
- him-10 (Kinetochore protein Nuf2 homolog)
- him-8 (C2H2-type domain-containing protein)
- hlh-30 (Helix-loop-helix protein 30)
- hsd-1 (3beta-hydroxysteroid dehydrogenase/Delta(5)-Delta(4) isomerase 1)
- hsf-1 (Heat shock transcription factor hsf-1)
- hsp-1 (Heat shock protein hsp-1)
- hsp-16.1 (Heat shock protein Hsp-16.1/Hsp-16.11)
- hsp-16.2 (Heat shock protein hsp-16.2;SHSP domain-containing protein)
- hsp-70 (Heat shock protein 70)
- hsp-90 (Heat shock protein 90)
- icl-1 (Malate synthase)
- ins-1 (Insulin-like peptide INSL5)
- ins-9 (INSulin related)
- kin-19 (Casein kinase I isoform alpha)
- klc-2 (Kinesin light chain)
- lbp-5 (Fatty acid-binding protein homolog 5)
- lbp-8 (Fatty acid-binding protein homolog 8)
- lig-4 (DNA ligase IV)
- lin-45 (Raf homolog serine/threonine-protein kinase)
- lipl-4 (Lipase lipl-4)
- lit-1 (Serine/threonine kinase NLK)
- mab-3 (Protein male abnormal 3)
- mdf-1 (uncharacterized protein)
- mdh-1 (Malate dehydrogenase, cytoplasmic)
- mel-28 (Protein mel-28)
- mkk-4 (MAP kinase kinase mkk-4)
- mpk-1 (Mitogen-activated protein kinase mpk-1)
- myrf-1 (Myelin regulatory factor homolog 1, N-terminal)
- myrf-2 (Myelin regulatory factor homolog 2, N-terminal)
- ncbp-1 (Nuclear cap-binding protein subunit 1)
- ncbp-2 (Nuclear cap-binding protein subunit 2)
- nekl-2 (Serine/threonine-protein kinase nekl-2)
- nhr-49 (NR LBD domain-containing protein;Nuclear hormone receptor family member nhr-49)
- nhr-80 (Nuclear hormone receptor family member nhr-80)
- npp-15 (Nuclear pore complex protein 15)
- nrde-3 (Nuclear RNAi defective-3 protein)
- ocr-2 (Ion transport domain-containing protein)
- odr-1 (guanylate cyclase)
- odr-3 (Guanine nucleotide-binding protein alpha-17 subunit)
- oga-1 (protein O-GlcNAcase)
- ogt-1 (UDP-N-acetylglucosamine--peptide N-acetylglucosaminyltransferase;protein O-GlcNAc transferase)
- ooc-5 (Torsin-like protein)
- oxi-1 (Ubiquitin-protein ligase E3B)
- pdhk-2 (putative)
- pmk-1 (Mitogen-activated protein kinase pmk-1)
- puf-8 (PUM-HD domain-containing protein)
- rde-4 (DRBM domain-containing protein)
- rpm-1 (E3 ubiquitin-protein ligase rpm-1)
- sdha-2 (Succinate dehydrogenase)
- sir-2.1 (NAD-dependent protein deacetylase sir-2.1)
- skn-1 (BZIP domain-containing protein;Protein skinhead-1)
- sod-3 (Superoxide dismutase)
- tank-1 (Poly)
- tcer-1 (Transcription elongation regulator 1;WW domain-containing protein)
- tiar-2 (RRM domain-containing protein)
- trx-3 (protein-disulfide reductase)
- ubc-18 (Ubiquitin-conjugating enzyme E2 ubc-18)
- ubc-20 (UBC core domain-containing protein)
- ubc-22 (UBiquitin Conjugating enzyme)
- unc-116 (Kinesin heavy chain)
- unc-83 (KASH domain-containing protein;Nuclear migration protein unc-83)
- unc-84 (Nuclear migration and anchoring protein unc-84)
- vab-19 (ANK_REP_REGION domain-containing protein)
- wrm-1 (Armadillo repeat-containing protein wrm-1)
- wts-1 (Serine/threonine-protein kinase WARTS homolog)
- xpo-1 (Exportin-1 C-terminal domain-containing protein;Importin N-terminal domain-containing protein)
- yap-1 (Yes-associated protein homolog 1)
- zyg-12 (Zygote defective protein 12)
